HP_PERIODIC_FEVER
Homo sapiens, MSigDB 2026.2.Hs, Human Phenotype Ontology

Periodic fever. Episodic fever that recurs at regular intervals. []

Exact source: HP:0032323

Members (6):
ELANE, LACC1, NLRP3, RC3H1, RNU2-2, TRNT1
